Organism: Homo sapiens
Source: Harmonizome dataset Pathway Commons Protein-Protein Interactions
Set type: interacting protein
Association: protein-protein associations from low-throughput or high-throughput protein-protein interaction data
Measurement: association by data aggregation

Genes (696):
AARS1 ABCE1 ABL2 ACAT1 ACD ACO2 ACP1 ACSM3 ACTC1 ACTN4 ACTR2 ACTR3 ADAMTSL4 ADD1 AFDN AGR2 AHSA1 AIMP2 AIP AK2 AKR7A2 AKT1 ALDH18A1 ALDOA ALYREF
ANKHD1 ANKRD17 ANP32B ANXA1 ANXA2 AP1B1 AP2A1 AP2A2 AP2B1 AP2M1 AP2S1 APOE APRT ARAF ARCN1 ARF5 ARHGEF10L ARL2 ARPC3 ATAD3A ATP1A1 ATP1B3 ATP5F1A ATP5F1B ATP5F1C
ATP5ME ATP6V1D ATXN2L AURKB BAG2 BLVRB BOLA2 BPNT1 BUB3 BYSL CACYBP CAD CALD1 CAMK2G CAND1 CAPN1 CAPNS1 CAPRIN1 CAPZA1 CAPZB CBL CBX3 CCAR1 CCDC117 CCT2
CCT3 CCT4 CCT5 CCT6A CCT7 CCT8 CD2AP CD44 CD63 CD9 CDC37 CDC37L1 CDC42 CDCP1 CDK1 CDK11A CDK4 CEP97 CFL1 CHCHD3 CHD4 CHMP2A CHMP4B CHORDC1 CHUK
CIRBP CLIC1 CLTA CLTC CNBP CNOT1 CNOT6 COASY COBLL1 COPA CORO1C CPSF7 CRKL CSE1L CSNK1A1 CSNK2B CST4 CSTA CTNNA1 CTSD CTSH CTTN CYCS DARS1 DAZAP1
DBN1 DDOST DDX1 DDX17 DDX18 DDX21 DDX39B DDX3X DDX42 DDX5 DDX6 DECR1 DHX15 DHX16 DHX30 DIAPH1 DMAP1 DNAJA1 DNAJA2 DNAJB1 DNAJC7 DNM2 DNMT1 DRG1 DSTN
DTYMK DYNC1H1 EBNA1BP2 EDC4 EEF1B2 EEF1D EEF2 EFTUD2 EHD1 EIF2S1 EIF3A EIF3C EIF3D EIF3E EIF3I EIF3K EIF3L EIF3M EIF4A3 EIF4E EIF4G1 EIF4G2 EIF4H ELAVL1 EMD
ENO1 EPB41L1 EPCAM EPN1 EPRS1 EPS15 EPS15L1 ERLIN1 ESD ESYT1 ETF1 EZR FARSB FASN FBL FCHO2 FER FERMT3 FKBP4 FKBP5 FKBP8 FKBPL FLII FLNA FLNB
FLNC FLOT1 FN1 FSCN1 FUBP1 FUBP3 FUS G3BP1 GALK1 GANAB GAPDH GART GCN1 GET3 GIGYF2 GLMN GLRX3 GMPS GNAI3 GNB1L GOLGA7 GP1BB GPA33 GRB2 GSTK1
GSTP1 GTF2B H1-10 H1-4 H2BC13 H3-4 H4C6 HADHA HBA2 HBE1 HBG1 HBG2 HBZ HEATR1 HECW2 HIP1 HIP1R HK2 HLA-A HMGA1 HMGB2 HNRNPA0 HNRNPA1 HNRNPA2B1 HNRNPA3
HNRNPAB HNRNPC HNRNPD HNRNPDL HNRNPH1 HNRNPH3 HNRNPK HNRNPL HNRNPM HNRNPR HNRNPU HP1BP3 HSD17B10 HSP90AA1 HSP90AB1 HSPA1B HSPA4 HSPA5 HSPA8 HSPA9 HSPB1 HSPD1 HSPE1 IARS1 IGF2BP1
IGF2BP2 IGF2R IGHG1 IKBKB IKBKE IKBKG ILF2 ILF3 IMMT INPPL1 IPO5 IPO7 IQGAP1 IRS4 IST1 ITGA2 ITGA3 ITGA4 ITGA5 ITGA6 ITGAV ITGB1 ITGB4 ITGB5 ITSN2
IWS1 KHSRP KIDINS220 KIF2C KPNA2 KPNB1 KRAS KRT16 KRT19 KRT2 KRT6A KRT8 KRT9 LAMP1 LARP1 LARS1 LDHA LGALS1 LMNA LMNB1 LONP1 LPCAT2 LRPPRC LRRC59 LSM3
LYPLA1 LYPLA2 MACF1 MACROD1 MACROH2A1 MAP4 MAPK1 MAPRE1 MARS1 MATR3 MBNL1 MCAM MCM2 MCM4 MCM5 MCM7 MDN1 MEMO1 MIF MOGS MRPL19 MRPL43 MRPS23 MRTO4 MSN
MTHFD1 MTREX MUC13 MYBBP1A MYH9 MYL12A MYL6 MYL6B MYLK2 MYO18A MYO1A NAA15 NAA38 NACA NAPA NDUFA2 NDUFS1 NDUFS3 NONO NOP56 NPM1 NQO1 NRF1 NSUN2 NTPCR
NUCLEOLIN NUDC NUDCD3 NUDT21 NUP155 NUP188 NUP210 NUP214 NUP93 NUP98 PABPC1 PABPC4 PAFAH1B3 PAICS PARP1 PCBP1 PCBP2 PCM1 PCMT1 PDCD10 PDCD6 PDCD6IP PDHA1 PDRG1 PES1
PFDN2 PFKL PFKP PFN1 PGAM5 PHACTR4 PHB1 PHB2 PHF5A PHGDH PI4KA PICALM PIK3R2 PIN1 PIP PITPNB PLCB3 PLCE1 PLEC PMVK PNP POLR2E POT1 PPA1 PPIA
PPID PPIH PPIL1 PPP1CA PPP1CB PPP1CC PPP2R1A PPP5C PPT1 PRDX1 PRDX2 PRDX6 PRKAA1 PRKDC PRMT1 PRMT5 PRPF3 PRPF8 PRR14L PRRC2C PSMA1 PSMA4 PSMA7 PSMB1 PSMB2
PSMC5 PSMC6 PSMD11 PSMD12 PSMD13 PSMD2 PSMD3 PSMD9 PSME3 PTBP1 PTGES2 PTGES3 PTPN11 PTPN23 PTTG1IP PUM1 PYCR1 QARS QKI RAB10 RAB11FIP3 RAB12 RAB14 RAB15 RAB1A
RAB35 RAB5C RAB6A RAB7A RAC1 RAC2 RACK1 RAE1 RAF1 RAN RANBP1 RAP1B RAP2B RARS1 RAVER1 RBM14 RBM3 RBM33 RBM4 RBMX RCC1 RCC2 RDX RFC4 RHOB
RPA1 RPAP3 RPL10 RPL10A RPL11 RPL12 RPL13 RPL13A RPL15 RPL17 RPL18 RPL18A RPL19 RPL21 RPL22 RPL23 RPL23A RPL26 RPL3 RPL30 RPL31 RPL32 RPL35 RPL38 RPL4
RPL5 RPL6 RPL7 RPL7A RPLP0 RPN1 RPS11 RPS13 RPS14 RPS15A RPS18 RPS19 RPS2 RPS20 RPS21 RPS23 RPS24 RPS26 RPS27 RPS28 RPS3 RPS3A RPS4X RPS5 RPS6
RPS7 RPS9 RPSA RRAS RSL1D1 RSU1 RUVBL2 S100A7 S100A8 SACK1H SAR1B SARS1 SART3 SCAP SCRIB SDCBP SDHA SDHB SEC24C SEC31A SEPTIN7 SF1 SF3B3 SFPQ SKP1
SLC1A5 SLC25A11 SLC25A5 SLC2A1 SLC2A14 SLC2A3 SLC7A1 SLIRP SMARCA4 SMARCA5 SMCHD1 SMYD3 SND1 SNRNP200 SNRNP70 SNRPD1 SNRPD2 SNRPD3 SNRPF SNX3 SPTAN1 SPTBN1 SRI SRM SRP14
SRP9 SRSF1 SRSF6 SRSF9 SSBP1 SSRP1 STAT5B STIP1 STMN1 STOM STON2 STUB1 SUGT1 SYK SYNCRIP SYNE2 SYNGR2 TAB1 TAB2 TAGLN2 TARDBP TARS1 TARS2 TBC1D15 TCERG1
TCP1 TERF1 TFAM TFIP11 TFRC TIAL1 TINF2 TMOD4 TMPO TNPO1 TOMM70 TOP1 TOP2A TPR TRAP1 TRIM16 TTC4 TTC9C TTLL12 TUBA1A TUBA1B TUBAL3 TUBB TUBB2B TUBB4B
TUBB6 TUFM TXN TYMS U2AF2 UBAP2L UBC UBE2M UBE2NL UBL5 UBQLN2 UBR4 UCK2 UNC45A UPF1 URI1 USP19 UTP18 VAMP8 VAPA VARS1 VASP VCAM1 VCL VCP
VDAC1 VDAC2 VIM VPS35 VTA1 WASHC4 WDR12 WDR36 XPO1 XPO5 XRCC5 XRCC6 YARS1 YBX1 YES1 YTHDF2 YWHAB YWHAE YWHAZ ZFAND5 ZYX

Set: TOMM34
translocase of outer mitochondrial membrane 34. The protein encoded by this gene is involved in the import of precursor proteins into mitochondria. The encoded protein has a chaperone-like activity, binding the mature portion of unfolded proteins and aiding their import into mitochondria. This protein, which is found in the cytoplasm and sometimes associated with the outer mitochondrial membrane, has a weak ATPase activity and contains 6 TPR repeats. [provided by RefSeq, Jul 2008] (NCBI Entrez Gene Database, 10953)
Link: http://www.ncbi.nlm.nih.gov/gene/10953
